Organism: Mus musculus
Source: Gene Ontology annotations
Aspect: biological process
Evidence codes: IDA direct assay; IGI genetic interaction; IMP mutant phenotype

Genes annotated directly (4):
- Bmp4 (bone morphogenetic protein 4): acts upstream of or within, IDA PMID:8104708
- Shh (sonic hedgehog signaling molecule): acts upstream of or within, IGI with Foxa1 (part of prostate gland development; occurs in prostate gland) PMID:15987773; IMP PMID:19304890
- Smo (smoothened, frizzled class receptor): acts upstream of or within, IMP PMID:19304890
- Wnt6 (WNT family member 6): acts upstream of or within, IDA PMID:11948913

Further genes annotated to more specific terms (1):
Pdgfa

GO term: epithelial-mesenchymal cell signaling
Any process that results in the transfer of information from an epithelial cell to a mesenchymal cell where it is interpreted.
Identifier: GO:0060684
Synonyms: epithelial-mesenchymal cell signalling
Parent terms: is a cell-cell signaling
Child terms with annotated genes: regulation of branching involved in salivary gland morphogenesis by epithelial-mesenchymal signaling (1); epithelial-mesenchymal signaling involved in prostate gland development (1)
